non-motile cilium membrane
Gallus gallus, Gene Ontology annotations

The portion of the plasma membrane surrounding a non-motile cilium.

Identifier: GO:0098804
Parent terms: is a ciliary membrane; part of non-motile cilium
Aspect: cellular component
Evidence codes: IEA electronic annotation; ISS sequence or structural similarity

Genes annotated directly (2):
- SMO (smoothened, frizzled class receptor): is active in, IEA; ISS | located in, IEA; ISS
- CNGA4 (cyclic nucleotide gated channel alpha 4): located in, IEA

Genes annotated directly: is active in, IEA (5):
PTCH1, GPR161, ADCY3, MC4R, GRK2
